Phenotype: pigment incontinence
Species: Mus musculus
Database: Mouse Genome Informatics, Mammalian Phenotype annotations of single-gene genotypes
Description: absence of melanin and melanosomes in the epidermis, and accumulation of melanin and melanosome in melanophages in the upper dermis
Identifier: MP:0010206
Synonyms: incontinence of pigment
Parent terms: is a abnormal skin pigmentation

Genes whose perturbation gives this phenotype (4):
- Krt76 (keratin 76): Krt76<tm1a(KOMP)Wtsi>/Krt76<tm1a(KOMP)Wtsi> PMID:25340873
- Arpc1b (actin related protein 2/3 complex, subunit 1B): Arpc1b<tm1a(EUCOMM)Wtsi>/Arpc1b<tm1a(EUCOMM)Wtsi> PMID:25340873
- Aft (abnormal feet and tail): Aft/Aft<+> PMID:12514744
- Mpzl3 (myelin protein zero-like 3): Mpzl3<rc>/Mpzl3<rc> PMID:12514744
